Organism: Candida tropicalis MYA-3404
Source: Gene Ontology annotations
Aspect: molecular function
Evidence codes: IEA electronic annotation

Genes annotated directly: enables, IEA (7):
- YVH1
- TEP1 (putative phosphatidylinositol-3,4,5-trisphosphate 3-phosphatase)
- CTRG_04870
- CDC14 (phosphoprotein phosphatase)
- PPS1 (Pps1p)
- CTRG_04695 (triacylglycerol lipase)
- CPP1

GO term: protein tyrosine/serine/threonine phosphatase activity
Catalysis of the reactions: protein serine + H2O = protein serine + phosphate; protein threonine phosphate + H2O = protein threonine + phosphate; and protein tyrosine phosphate + H2O = protein tyrosine + phosphate.
Identifier: GO:0008138
Parent terms: is a phosphoprotein phosphatase activity
Child terms with annotated genes: MAP kinase tyrosine/serine/threonine phosphatase activity (1)
